Organism: Homo sapiens
Source: Harmonizome dataset TISSUES Text-mining Tissue Protein Expression Evidence Scores
Set type: tissue
Association: protein-tissue associations from automated text-mining of biomedical literature
Measurement: association by text-mining

Genes (273):
MYOC, OPTC, SAG, RBP3, MFRP, ADAMTSL4, C1orf141, VSX2, TAC1, OLFM3, PAX6, GJB6, CRYAA, ASB10, FBN1, CRYBB1, PTGDS, BEST2, NES, WDR36, TGFB2, EDA, VIP, RFTN1, RHO,
CYP1B1, CPNE6, AKR1B1, WNT2B, TGFB1, FOXC1, TMCO1, LOXL1, C1QTNF5, GAS7, NPS, CRYGS, ISOC1, TYR, GALK2, LTBP1, TRPM3, RCVRN, PALMD, ALB, MPO, B3GAT1, CALCA, ENO2, IKZF4,
NECTIN3, DNAH8, PDPN, TNF, MLANA, GFAP, CD68, LYVE1, OTX1, PDE6B, MITF, BCAP29, BCO2, RLBP1, OPLAH, ADRA2A, NEK7, KLK1, ZNF365, NECTIN1, SLC24A5, SCN4B, LTBP3, PLEKHA7, CA2,
SYBU, TSPAN10, SLC6A1, LTBP2, TRIM37, PGF, AQP4, RPIA, LDB2, COL15A1, TRPM1, OPN3, ICAM1, RNF138, IPO5, RAB22A, NR3C2, SIX3, TIMP3, CTSD, NR3C1, NPPA, AQP5, GLB1, CNMD,
PDE6A, FBN2, AOX1, PGM1, NDUFA12, SMARCC2, SLC4A4, AQP3, HSD11B1, PTGER4, COL18A1, CHRM5, DECR1, MAF1, GJA1, MMP1, PTP4A3, GSTM3, CRYAB, AQP12A, LRP2, SLC25A26, CRYM, HTR1A, ASB2,
HTR3A, FOXF2, LOXL3, PTGER1, MSTO1, ATL2, SLCO4A1, PTGS2, SCG2, CD63, PMEL, ACP2, SYP, AQP7, MIP, NPY, RBP1, NPPC, SLC4A10, SST, TLR4, HSD11B2, IL1B, CCL2, SOX2,
ARID1B, GNAQ, ABCB5, SLCO2B1, LMX1B, CLEC2A, TJP1, PLA2G1B, CALD1, ADRB2, MSX1, KRT4, CD4, PRELP, RPGRIP1, AQP11, TBX3, SLC22A7, ADCY10, ENTPD2, GSR, TIMP1, AQP10, TIMP4, TSKU,
SDHD, RBMS1, MMP24, SH3PXD2B, CDKN2B, HTR1D, KNG1, MMP2, IGFBP5, FN1, ASMT, TFEC, VEGFA, IGFBP6, ID1, ACE, DICER1, PCLAF, SLC12A1, NOTCH1, COL8A2, SLC12A2, CCL19, IDO1, KRT8,
GHSR, NPR3, APOD, PRDX6, SLC1A3, HPS1, PDXK, OAT, ACP3, MMP9, ADCY2, TF, CA1, MRAP, FGF1, FCGRT, GGCT, CHRM4, CA5A, TYRP1, CX3CR1, GSTA3, GSTA4, GSTA2, CTSS,
NF1, SLC6A11, SSTR1, GSTA1, MMP17, CHAD, ADM, CD86, TSPAN1, AQP6, CD163, BBS1, NLN, PERP, PITX2, HPGDS, HES3, ASS1, FAXDC2, RCHY1, ID3, FASLG, TSPO, TNFRSF19, EMP2,
OPN4, RB1, HSD17B4, GJA8, CYP2R1, EDN1, CRYBB2, SLC2A1, KRT19, SLCO2A1, NTS, BFSP2, THEM4, NOS2, FST, TH, CAPN1, OCLN, SPR, KRT7, CTSB, TPRG1L, MMP3

Gene list: ciliary body
Tissue that includes the group of muscles that act on the eye lens to produce accommodation and the arterial circle of the iris. The inner ciliary epithelium is continuous with the pigmented retinal epithelium, the outer ciliary epithelium secretes the aqueous humour. (BRENDA Tissue and Enzyme Source Ontology, BTO_0000260)
